Murina florium: curated Gene Ontology annotations
Source: UniProt-GOA
Evidence codes: ISS sequence or structural similarity

mitochondrial electron transport, NADH to ubiquinone (biological process, GO:0006120)
- MT-ND1 (NADH-ubiquinone oxidoreductase chain 1): involved in, ISS

mitochondrial respiratory chain complex I assembly (biological process, GO:0032981)
- MT-ND1: involved in, ISS

mitochondrial inner membrane (cellular component, GO:0005743)
- MT-ND1: located in, ISS

NADH dehydrogenase (ubiquinone) activity (molecular function, GO:0008137)
- MT-ND1: enables, ISS
